Organism: Homo sapiens
Source: MSigDB 2026.2.Hs, Human Phenotype Ontology

Members (6):
- PIK3CA (phosphatidylinositol-4,5-bisphosphate 3-kinase catalytic subunit alpha)
- FGFR1 (fibroblast growth factor receptor 1)
- CDKN1B (cyclin dependent kinase inhibitor 1B)
- PTEN (phosphatase and tensin homolog)
- BMPR1A (bone morphogenetic protein receptor type 1A)
- MEN1 (menin 1)

Gene list: HP_SUBCUTANEOUS_LIPOMA
Subcutaneous lipoma. The presence of subcutaneous lipoma. [https://orcid.org/0000-0002-0736-9199]
Exact source: HP:0001031
